Relations of Homo sapiens CBY2 in MSigDB transcription factor motif sets, through Pathway Commons

CBY2 has its expression controlled by E4F1; LEF1; MAFG; NFE2L1.